Organism: Homo sapiens
Source: Human Reference Atlas ASCT+B tables
Organ: eye
References: Chandra, Ashleigh J., Sammy C. S. Lee, and Ulrike Grünert. “Melanopsin and Calbindin Immunoreactivity in the Inner Retina of Humans and Marmosets.” Visual Neuroscience 36 (June 18, 2019): E009. https://doi.org/10.1017/S0952523819000087.; https://doi.org/10.1017/S0952523819000087; https://doi.org/10.1016/j.cell.2019.01.004

Gene markers (9):
- NEFL (neurofilament light chain)
- NEFM (neurofilament medium chain)
- POU4F1 (POU class 4 homeobox 1)
- POU4F2 (POU class 4 homeobox 2)
- POU4F3 (POU class 4 homeobox 3)
- RBPMS (RNA binding protein, mRNA processing factor)
- SLC17A6 (solute carrier family 17 member 6)
- SNCG (synuclein gamma)
- THY1 (Thy-1 cell surface antigen)

Protein markers (4):
- OPN4 (opsin 4)
- RNA binding protein, mRNA processing factor
- Thy-1 cell surface antigen
- tubulin

Cell type: Ganglion cell, eye
Located in: retinal ganglion cell layer
